Organism: Homo sapiens
Source: miEAA, NPInter mature

microRNAs (2):
- hsa-miR-365a-3p
- hsa-miR-365b-3p

microRNA set: RELB
